PMC6379092-elife-39598-supp2.xlsx-KLF2 Target genes-OTHER KLF2
Homo sapiens, Enrichr library Rummagene transcription factors

Study: PMC6379092
Set type: gene sets mined from supplementary tables of open-access papers
Resource: https://rummagene.com/

Genes (96):
AASS ACACA ACAD10 ACAD9 ACADL ACADS ACOT7 ACOT9 ACSL4 ACSL5 ACSL6 ACSM5 AGK AIFM1 AKR1A1 ALDH18A1 ALDH1A2 ALDH1L1 ALDH1L2 ALDH2 ALDH9A1 CAT CCDC51 CKMT2 CLPX
CLYBL COMT CPS1 D2HGDH DARS2 DBT DCAKD DGLUCY DLAT DMGDH ECH1 ETFB FAH FAM162A FARS2 GATM GCDH GFM2 GLDC GLUD1 GLUD2 GLUL GNG5 GNG5B GOT2
GPD2 GPX4 GSTK1 GUF1 HADH HDHD3 HIBCH HSD17B4 IDH3A KYAT3 L2HGDH LACTB LDHA LDHB LDHD LYRM2 MACROD1 MAOA MCCC1 ME1 ME3 METAP1D MGST1 MMACHC MSRA
MTFP1 MTRES1 NAXD OGDHL OXNAD1 PCK2 PDK2 PDK4 PDP1 PDSS2 PISD PLPBP PRODH2 RHOT2 RIDA SOD2 SUCLA2 THEM4 TIMCC TMLHE XPNPEP3
